Organism: Homo sapiens
Source: TransmiR v3, ChIP-seq

Level 1: binding at a predicted promoter (211):
hsa-let-7i, hsa-mir-101-1, hsa-mir-10392, hsa-mir-10393, hsa-mir-10396a, hsa-mir-10396b, hsa-mir-10397, hsa-mir-10398, hsa-mir-10400, hsa-mir-10401, hsa-mir-10525, hsa-mir-1183, hsa-mir-1184-1, hsa-mir-1184-3, hsa-mir-12114, hsa-mir-12115, hsa-mir-12119, hsa-mir-12121, hsa-mir-12122, hsa-mir-12127, hsa-mir-12128, hsa-mir-12129, hsa-mir-12132, hsa-mir-12133, hsa-mir-12135,
hsa-mir-1225, hsa-mir-1226, hsa-mir-1228, hsa-mir-1234, hsa-mir-1243, hsa-mir-126, hsa-mir-1268b, hsa-mir-1284, hsa-mir-1285-2, hsa-mir-1294, hsa-mir-1296, hsa-mir-1301, hsa-mir-1302-10, hsa-mir-1302-2, hsa-mir-1302-3, hsa-mir-1302-9, hsa-mir-130b, hsa-mir-132, hsa-mir-138-1, hsa-mir-1470, hsa-mir-1538, hsa-mir-1843, hsa-mir-197, hsa-mir-1976, hsa-mir-203b,
hsa-mir-2116, hsa-mir-212, hsa-mir-22, hsa-mir-2355, hsa-mir-2682, hsa-mir-301b, hsa-mir-30b, hsa-mir-30d, hsa-mir-3134, hsa-mir-3159, hsa-mir-3178, hsa-mir-3180-1, hsa-mir-3180-2, hsa-mir-3180-3, hsa-mir-3180-4, hsa-mir-3180-5, hsa-mir-3188, hsa-mir-3197, hsa-mir-320b-1, hsa-mir-335, hsa-mir-33b, hsa-mir-342, hsa-mir-3619, hsa-mir-3648-1, hsa-mir-3648-2,
hsa-mir-3649, hsa-mir-3650, hsa-mir-3661, hsa-mir-3663, hsa-mir-3664, hsa-mir-3671, hsa-mir-3688-2, hsa-mir-3908, hsa-mir-3917, hsa-mir-3919, hsa-mir-3927, hsa-mir-3928, hsa-mir-3941, hsa-mir-4304, hsa-mir-4308, hsa-mir-4314, hsa-mir-4322, hsa-mir-4323, hsa-mir-4444-1, hsa-mir-4464, hsa-mir-4486, hsa-mir-4492, hsa-mir-449a, hsa-mir-449b, hsa-mir-449c,
hsa-mir-4514, hsa-mir-4515, hsa-mir-4520-2, hsa-mir-4522, hsa-mir-4530, hsa-mir-4638, hsa-mir-4660, hsa-mir-4665, hsa-mir-4671, hsa-mir-4672, hsa-mir-4674, hsa-mir-4677, hsa-mir-4678, hsa-mir-4683, hsa-mir-4692, hsa-mir-4720, hsa-mir-4737, hsa-mir-4747, hsa-mir-4748, hsa-mir-4750, hsa-mir-4753, hsa-mir-4757, hsa-mir-4793, hsa-mir-4794, hsa-mir-4804,
hsa-mir-5004, hsa-mir-5188, hsa-mir-5194, hsa-mir-548v, hsa-mir-551a, hsa-mir-551b, hsa-mir-553, hsa-mir-5582, hsa-mir-5584, hsa-mir-563, hsa-mir-564, hsa-mir-568, hsa-mir-5684, hsa-mir-5693, hsa-mir-5696, hsa-mir-5700, hsa-mir-5703, hsa-mir-5707, hsa-mir-571, hsa-mir-5787, hsa-mir-604, hsa-mir-6080, hsa-mir-6089-1, hsa-mir-6090, hsa-mir-6129,
hsa-mir-6131, hsa-mir-616, hsa-mir-636, hsa-mir-638, hsa-mir-6501, hsa-mir-6508, hsa-mir-6510, hsa-mir-6511a-2, hsa-mir-6516, hsa-mir-6529, hsa-mir-659, hsa-mir-661, hsa-mir-662, hsa-mir-6716, hsa-mir-6720, hsa-mir-6724-1, hsa-mir-6724-2, hsa-mir-6724-3, hsa-mir-6724-4, hsa-mir-6728, hsa-mir-6736, hsa-mir-6737, hsa-mir-6745, hsa-mir-6757, hsa-mir-6764,
hsa-mir-6770-2, hsa-mir-6772, hsa-mir-6777, hsa-mir-6782, hsa-mir-6791, hsa-mir-6793, hsa-mir-6805, hsa-mir-6815, hsa-mir-6848, hsa-mir-6849, hsa-mir-6859-2, hsa-mir-6875, hsa-mir-6886, hsa-mir-6889, hsa-mir-711, hsa-mir-7112, hsa-mir-7155, hsa-mir-718, hsa-mir-769, hsa-mir-7706, hsa-mir-7845, hsa-mir-7856, hsa-mir-8057, hsa-mir-8059, hsa-mir-8082,
hsa-mir-9-3, hsa-mir-92b, hsa-mir-933, hsa-mir-938, hsa-mir-939, hsa-mir-943, hsa-mir-9851, hsa-mir-9898, hsa-mir-9899, hsa-mir-9903, hsa-mir-9986

Level 2: binding at a promoter supported by high-throughput data (428):
hsa-let-7a-1, hsa-let-7a-3, hsa-let-7b, hsa-let-7d, hsa-let-7e, hsa-let-7f-1, hsa-let-7g, hsa-mir-101-2, hsa-mir-103a-1, hsa-mir-103a-2, hsa-mir-106b, hsa-mir-1180, hsa-mir-1182, hsa-mir-1199, hsa-mir-1229, hsa-mir-1237, hsa-mir-1238, hsa-mir-1249, hsa-mir-1253, hsa-mir-1255b-2, hsa-mir-125a, hsa-mir-1271, hsa-mir-1273c, hsa-mir-1273d, hsa-mir-1273f,
hsa-mir-1273g, hsa-mir-1276, hsa-mir-1278, hsa-mir-1281, hsa-mir-1285-1, hsa-mir-1286, hsa-mir-1289-1, hsa-mir-1290, hsa-mir-1292, hsa-mir-1293, hsa-mir-1303, hsa-mir-1306, hsa-mir-1322, hsa-mir-1343, hsa-mir-135b, hsa-mir-139, hsa-mir-140, hsa-mir-148a, hsa-mir-149, hsa-mir-151a, hsa-mir-153-2, hsa-mir-1539, hsa-mir-17, hsa-mir-182, hsa-mir-1825,
hsa-mir-183, hsa-mir-185, hsa-mir-18a, hsa-mir-191, hsa-mir-1910, hsa-mir-1913, hsa-mir-1915, hsa-mir-193a, hsa-mir-193b, hsa-mir-19a, hsa-mir-19b-1, hsa-mir-203a, hsa-mir-20a, hsa-mir-210, hsa-mir-218-1, hsa-mir-218-2, hsa-mir-224, hsa-mir-2276, hsa-mir-23b, hsa-mir-24-1, hsa-mir-2467, hsa-mir-25, hsa-mir-26a-1, hsa-mir-26a-2, hsa-mir-27b,
hsa-mir-2861, hsa-mir-3064, hsa-mir-31, hsa-mir-3116-1, hsa-mir-3120, hsa-mir-3121, hsa-mir-3125, hsa-mir-3127, hsa-mir-3128, hsa-mir-3132, hsa-mir-3133, hsa-mir-3135a, hsa-mir-3137, hsa-mir-3138, hsa-mir-3139, hsa-mir-3140, hsa-mir-3150a, hsa-mir-3155a, hsa-mir-3157, hsa-mir-3163, hsa-mir-3164, hsa-mir-3170, hsa-mir-3173, hsa-mir-3176, hsa-mir-3177,
hsa-mir-3179-1, hsa-mir-3179-4, hsa-mir-3181, hsa-mir-3183, hsa-mir-3191, hsa-mir-3192, hsa-mir-3198-1, hsa-mir-3199-2, hsa-mir-3202-1, hsa-mir-320a, hsa-mir-326, hsa-mir-330, hsa-mir-339, hsa-mir-33a, hsa-mir-340, hsa-mir-345, hsa-mir-3605, hsa-mir-3615, hsa-mir-3618, hsa-mir-3656, hsa-mir-3658, hsa-mir-3659, hsa-mir-365a, hsa-mir-365b, hsa-mir-3677,
hsa-mir-3680-1, hsa-mir-3680-2, hsa-mir-3682, hsa-mir-3684, hsa-mir-3691, hsa-mir-3692, hsa-mir-378d-2, hsa-mir-378g, hsa-mir-3916, hsa-mir-3926-1, hsa-mir-3935, hsa-mir-3936, hsa-mir-3944, hsa-mir-3960, hsa-mir-3973, hsa-mir-425, hsa-mir-4257, hsa-mir-4260, hsa-mir-4274, hsa-mir-4285, hsa-mir-4296, hsa-mir-4301, hsa-mir-4306, hsa-mir-4315-1, hsa-mir-4320,
hsa-mir-4326, hsa-mir-4422, hsa-mir-4436b-1, hsa-mir-4438, hsa-mir-4440, hsa-mir-4441, hsa-mir-4449, hsa-mir-4453, hsa-mir-4467, hsa-mir-4469, hsa-mir-4470, hsa-mir-4479, hsa-mir-4480, hsa-mir-4498, hsa-mir-4499, hsa-mir-4504, hsa-mir-4511, hsa-mir-4519, hsa-mir-452, hsa-mir-4523, hsa-mir-4525, hsa-mir-4633, hsa-mir-4635, hsa-mir-4636, hsa-mir-4637,
hsa-mir-4640, hsa-mir-4641, hsa-mir-4644, hsa-mir-4646, hsa-mir-4647, hsa-mir-4651, hsa-mir-4653, hsa-mir-4654, hsa-mir-4657, hsa-mir-4659a, hsa-mir-4664, hsa-mir-4667, hsa-mir-4668, hsa-mir-4669, hsa-mir-4673, hsa-mir-4676, hsa-mir-4681, hsa-mir-4685, hsa-mir-4687, hsa-mir-4688, hsa-mir-4695, hsa-mir-4700, hsa-mir-4709, hsa-mir-4713, hsa-mir-4722,
hsa-mir-4723, hsa-mir-4724, hsa-mir-4725, hsa-mir-4728, hsa-mir-4730, hsa-mir-4741, hsa-mir-4755, hsa-mir-4758, hsa-mir-4761, hsa-mir-4762, hsa-mir-4763, hsa-mir-4765, hsa-mir-4774, hsa-mir-4775, hsa-mir-4779, hsa-mir-4782, hsa-mir-4784, hsa-mir-4786, hsa-mir-4796, hsa-mir-4797, hsa-mir-4798, hsa-mir-4799, hsa-mir-4800, hsa-mir-4999, hsa-mir-5000,
hsa-mir-5001, hsa-mir-5003, hsa-mir-5008, hsa-mir-5010, hsa-mir-5047, hsa-mir-505, hsa-mir-5090, hsa-mir-5092, hsa-mir-5095, hsa-mir-5096, hsa-mir-5189, hsa-mir-5192, hsa-mir-548a-3, hsa-mir-548ac, hsa-mir-548al, hsa-mir-548aq, hsa-mir-548ar, hsa-mir-548as, hsa-mir-548at, hsa-mir-548aw, hsa-mir-548c, hsa-mir-548e, hsa-mir-548j, hsa-mir-548k, hsa-mir-548n,
hsa-mir-548o-2, hsa-mir-548s, hsa-mir-550a-1, hsa-mir-550a-2, hsa-mir-556, hsa-mir-558, hsa-mir-5581, hsa-mir-5587, hsa-mir-559, hsa-mir-566, hsa-mir-567, hsa-mir-5687, hsa-mir-5690, hsa-mir-5695, hsa-mir-5697, hsa-mir-5699, hsa-mir-5706, hsa-mir-574, hsa-mir-576, hsa-mir-579, hsa-mir-584, hsa-mir-585, hsa-mir-586, hsa-mir-588, hsa-mir-589,
hsa-mir-591, hsa-mir-593, hsa-mir-595, hsa-mir-601, hsa-mir-607, hsa-mir-6075, hsa-mir-6079, hsa-mir-608, hsa-mir-6081, hsa-mir-6084, hsa-mir-609, hsa-mir-612, hsa-mir-6124, hsa-mir-6125, hsa-mir-614, hsa-mir-6165, hsa-mir-619, hsa-mir-620, hsa-mir-621, hsa-mir-624, hsa-mir-626, hsa-mir-632, hsa-mir-634, hsa-mir-635, hsa-mir-640,
hsa-mir-641, hsa-mir-648, hsa-mir-6504, hsa-mir-6509, hsa-mir-6511a-1, hsa-mir-6511b-1, hsa-mir-6511b-2, hsa-mir-6513, hsa-mir-6514, hsa-mir-658, hsa-mir-6717, hsa-mir-6719, hsa-mir-6726, hsa-mir-6727, hsa-mir-6732, hsa-mir-6733, hsa-mir-6734, hsa-mir-6740, hsa-mir-6741, hsa-mir-6742, hsa-mir-6743, hsa-mir-6746, hsa-mir-6748, hsa-mir-6751, hsa-mir-6754,
hsa-mir-6759, hsa-mir-676, hsa-mir-6761, hsa-mir-6763, hsa-mir-6765, hsa-mir-6766, hsa-mir-6767, hsa-mir-6769a, hsa-mir-6770-1, hsa-mir-6770-3, hsa-mir-6773, hsa-mir-6775, hsa-mir-6776, hsa-mir-6779, hsa-mir-6780a, hsa-mir-6780b, hsa-mir-6784, hsa-mir-6786, hsa-mir-6792, hsa-mir-6797, hsa-mir-6799, hsa-mir-6800, hsa-mir-6802, hsa-mir-6803, hsa-mir-6804,
hsa-mir-6806, hsa-mir-6808, hsa-mir-6810, hsa-mir-6813, hsa-mir-6814, hsa-mir-6816, hsa-mir-6818, hsa-mir-6819, hsa-mir-6821, hsa-mir-6823, hsa-mir-6825, hsa-mir-6827, hsa-mir-6829, hsa-mir-6830, hsa-mir-6832, hsa-mir-6836, hsa-mir-6837, hsa-mir-6838, hsa-mir-6842, hsa-mir-6844, hsa-mir-6845, hsa-mir-6846, hsa-mir-6850, hsa-mir-6852, hsa-mir-6853,
hsa-mir-6856, hsa-mir-6858, hsa-mir-6859-1, hsa-mir-6859-3, hsa-mir-6861, hsa-mir-6866, hsa-mir-6868, hsa-mir-6869, hsa-mir-6870, hsa-mir-6871, hsa-mir-6876, hsa-mir-6879, hsa-mir-6881, hsa-mir-6882, hsa-mir-6887, hsa-mir-6888, hsa-mir-6890, hsa-mir-6892, hsa-mir-6893, hsa-mir-7107, hsa-mir-7109, hsa-mir-7114, hsa-mir-7150, hsa-mir-7161, hsa-mir-762,
hsa-mir-765, hsa-mir-7703, hsa-mir-7705, hsa-mir-7844, hsa-mir-7854, hsa-mir-7974, hsa-mir-7976, hsa-mir-8055, hsa-mir-8064, hsa-mir-8072, hsa-mir-8075, hsa-mir-8077, hsa-mir-8085, hsa-mir-8086, hsa-mir-921, hsa-mir-922, hsa-mir-92a-1, hsa-mir-93, hsa-mir-937, hsa-mir-940, hsa-mir-941-1, hsa-mir-941-2, hsa-mir-941-3, hsa-mir-941-4, hsa-mir-941-5,
hsa-mir-95, hsa-mir-96, hsa-mir-99b

Transcription factor: KLF3 (KLF transcription factor 3)
